fetal cell line
Homo sapiens, TISSUES (Jensen lab), knowledge channel; confidence from 1 to 5

Identifier: BTO:0001242
Aspect: BrendaTissueOBO

Genes annotated directly: confidence 4, UniProtKB-RC (200):
A8K9N1_HUMAN, ADH4, AGA, AGPAT3, AHCTF1, AHSG, AIMP2, AK2, ALB, ANKRD49, AP1AR, AP3D1, ARL17A, ARL17B, ARPC2, ASPG, ATAD2, ATG4D, ATG5, ATP5IF1, ATP5MJ, ATPAF1, B4GALT1, BIRC2, BIRC3,
BLOC1S2, BNIP3L, BRF2, BTG2, CALD1, CEPT1, CIAPIN1, CIB1, CLEC2D, CLEC4G, CLU, COQ6, CPD, CREB3, CSGALNACT2, CTNNB1, CUL4B, CYP3A7, CYP4F2, CYP4F3, DCAF11, DNALI1, DPYSL2, EDA, EEF1G,
EGFL6, EIF2AK1, EIF3J, EPHX1, EPOR, ERGIC3, ERMAP, ETFB, ETFDH, FAM156A, FAM156B, FGG, FNDC5, FRA10AC1, GFER, GK, GPD1, GPX3, GSDMB, GSTM1, HBG1, HBG2, HEMGN, IGFBP2, IGLL5,
ILF2, IMMT, INSR, ITGA2B, ITIH4, ITSN1, ITSN2, LAMTOR3, LEPR, LIMS1, LRRC59, LSM3, LSS, LY86, MAGED1, MAP3K4, MAP4K1, MASP1, MCM10, MED12L, MMP25, MPZL1, MS4A6A, MT-CO2, MT1F,
MT1H, MTR, MYL4, NCOR2, NDUFAF7, NFE2, NFE2L2, NIN, NPDC1, NTN4, NUP50, NUSAP1, OGFOD2, OLA1, OXA1L, PAFAH1B2, PAFAH1B3, PARL, PECR, PHACTR4, PHLDA1, PIK3AP1, PLEKHO1, PPME1, PRG4,
PRKAG1, PROM1, PRSS53, PRXL2A, PSG4, PSG9, PTAFR, PTP4A1, PTTG1, PURA, RAD23A, RBM26, RBP4, REN, RNASE3, RPS14, RPS4Y1, RUVBL2, SACS, SDR9C7, SERPINA1, SERPINA10, SERPINA11, SERPINA4, SERPINC1,
SF1, SGMS1, SLC22A4, SLC22A9, SLC23A1, SLC25A39, SLC25A47, SLC2A5, SLMAP, SMARCD2, SMC2, SPI1, SPTAN1, ST3GAL1, ST6GALNAC4, STIM1, STOML1, STRADB, SULT1C2, SYAP1, TACO1, TAF11, TAX1BP1, TBC1D4, TF,
TGOLN2, THPO, TIMM50, TLR4, TMCO6, TMEM184C, TMEM268, TMEM59, TMOD1, TMPRSS6, TMT1A, TNFSF12, TRAPPC6B, TST, TTLL3, UBE2Q1, UGGT2, USP39, USP54, VRK1, WARS1, WDR26, YOD1, ZC3HAV1, ZNF367
